# syndactyly type 4

Organism: Drosophila melanogaster
Source: Alliance of Genome Resources disease annotations
Evidence codes: IEA electronic annotation

A syndactyly characterized by complete bilateral syndactyly involving all digits 1 to 5 that has material basis in heterozygous mutation of a SHH regulatory element in intron 5 of the LMBR1 gene on chromosome 7q36.3.

Associated genes (2):
- hh (hedgehog): implicated via orthology, IEA based on SHH (Hsa)
- lili (lilipod): implicated via orthology, IEA based on LMBR1 (Hsa)

Identifier: DOID:0111818
Synonyms: Haas type polysyndactyly; Haas type syndactyly; SD4; SDTY4; syndactyly type IV
Parent terms: is a autosomal dominant disease; is a syndactyly; is a polydactyly
